# Permanent Neonatal Diabetes Mellitus, with Cerebellar Agenesis

Organism: Homo sapiens
Source: Rat Genome Database disease ontology annotations
Evidence codes: EXP inferred from experiment; IAGP association of genotype and phenotype

Genes annotated directly (1):
- PTF1A (pancreas associated transcription factor 1a): EXP from CTD PMID:15543146; IAGP from ClinVar; IAGP from OMIM; 1 more

Identifier: DOID:9005970
Synonyms: PACA; pancreatic and cerebellar agenesis; PERMANENT NEONATAL DIABETES MELLITUS-PANCREATIC AND CEREBELLAR AGENESIS SYNDROME
Parent terms: is a permanent neonatal diabetes mellitus; is a Facies; is a Fetal Growth Retardation
